molybdenum cofactor deficiency type C
Homo sapiens, Rat Genome Database disease ontology annotations

A molybdenum cofactor deficiency that has material basis in homozygous mutation in the GPHN gene on chromosome 14q23.

Identifier: DOID:0111166
Synonyms: combined deficiency of sulfite oxidase, xanthine dehydrogenase and aldehyde oxidase type C; MOCODC; MOCOD type C; molybdenum cofactor deficiency complementation group C; sulfite oxidase deficiency due to molybdenum cofactor deficiency type C
Parent terms: is a molybdenum cofactor deficiency
Evidence codes: EXP inferred from experiment; IAGP association of genotype and phenotype

Genes annotated directly (1):
- GPHN (gephyrin): EXP from CTD; IAGP from ClinVar; IAGP from OMIM; 10 more
